Compound: NOREPINEPHRINE BITARTRATE
Species: Homo sapiens
Database: DGIdb

Targets (9):
- ADRA2A (adrenoceptor alpha 2A): agonist; ChEMBL
- ADRA2B (adrenoceptor alpha 2B): agonist; ChEMBL
- ADRA1A (adrenoceptor alpha 1A): agonist; ChEMBL
- ADRB1 (adrenoceptor beta 1): agonist; ChEMBL
- ADRA1B (adrenoceptor alpha 1B): agonist; ChEMBL
- ADRA2C (adrenoceptor alpha 2C): agonist; ChEMBL
- ADRA1D (adrenoceptor alpha 1D): agonist; ChEMBL
- ADRB3 (adrenoceptor beta 3): agonist; ChEMBL
- ADRB2 (adrenoceptor beta 2): agonist; ChEMBL
